# Peripheral T-cell lymphoma

Organism: Homo sapiens
Source: Enrichr library Rare Diseases GeneRIF ARCHS4 Predictions
Set type: genes associated with a disease
Resource: https://www.ncbi.nlm.nih.gov/gene/about-generif

Genes (200):
OSCAR, EHBP1L1, LGALS9, GRK2, STXBP2, SBNO2, DHX58, PIK3AP1, ARPC1B, PPP1R18, ADGRE2, LITAF, NADK, MYO9B, TNIP1, LSP1, ARRB2, ARID5A, TNFRSF1B, IL10RA, TLR8, EVI2B, CORO7, CD4, ARHGAP27,
DENND1C, TFEB, HLA-B, TNFRSF14, THEMIS2, AKNA, PRKCD, MYO1G, GMIP, PPM1M, LIMD2, APOBR, ARHGAP30, NBEAL2, RHOG, ARHGAP25, TNFAIP8, RNF19B, PILRA, TRAF1, APBB1IP, PRKCH, NCKAP1L, RUNX3, HCK,
PTPN6, IL4R, WIPF1, CDC42SE1, TLR2, LILRB3, SIPA1, WAS, TRIM25, RPS6KA1, HCLS1, ARAP1, GRK6, MAP4K1, PARP14, BTN3A1, PLCB2, NLRC5, MGAT1, ZC3H12A, ARHGAP4, DOCK8, GPR132, GBP2, TGFB1,
STAT5A, STAT5B, PIK3R5, CYTH4, ADGRE5, ETS1, LYN, VSIR, HELZ2, SIGLEC9, LCP1, ITGAL, TAP1, TRIM22, FERMT3, NCF1B, SHKBP1, GNAI2, RAC2, LILRB2, OAS2, CORO1A, ITGAX, NCF1, FGR,
EFHD2, TCIRG1, SP110, RASAL3, NOD2, CYTH1, SASH3, TMC8, HLA-C, SP140, LILRB1, ARHGEF1, GPSM3, CSF2RB, IL17RA, CCDC88B, NCF2, IRF1, RNF166, IRF9, IL16, CD37, ELL, ADAM8, HLA-A,
TRAF3IP3, PTAFR, MYO1F, RASGRP2, PIK3CD, ADCY7, PSD4, IRF5, LAPTM5, CYTIP, FNBP1, NFKB2, CD3E, TYK2, TBC1D10C, RIPOR2, DPEP2, LCP2, HLA-E, SELPLG, NCF1C, CD48, CSK, PARP10, SMAP2,
UNC13D, ICAM3, ELF4, CASP4, VAV1, NINJ1, SUN2, SLC15A3, IKZF1, SPI1, JAK3, ADORA2A, STX11, FMNL1, TAGAP, DOCK2, RAPGEF1, RELB, CD53, MX2, CTSS, RIN3, LRCH4, STAT6, KLF13,
PARVG, MOB3A, EHD1, STK4, PTK2B, ARHGAP9, AOAH, MAN2B1, PTPRC, DEF6, TMC6, NFKB1, TYMP, ISG20, SH3BP1, PSTPIP1, OGFR, CARD11, AP5B1, RASSF5, SLAMF1, BCL3, ARHGAP45, VASP, FGD3
